Organism: Homo sapiens
Source: RegNetwork

Targets (3):
ESR1, RFX2, RFX3

Regulator: RFX4 (regulatory factor X4)
